Organism: Homo sapiens
Source: ChEA3, GTEx co-expression library
Content: the 300 genes whose expression follows the factor's most closely across GTEx samples

Co-expressed genes (300):
ZNF443, ZNF564, ZNF701, NMI, TYW5, ZNF230, IRF2, TIRAP, CARD8-AS1, ASB7, KLLN, PGGT1B, MSL3, LSM6, CD58, BCDIN3D, SCYL3, ABHD13, NRBF2, ZNF845, IL10RB, DCP2, ZSCAN16, ZNF557, CTBS,
PIGBOS1, MAPK14, SWSAP1, NSUN3, KIN, TPK1, RP2, VIM-AS1, ALPK1, TLR6, LY96, GIMAP2, TAS2R40, CXorf38, MOB1A, TRIM34, GTF2H2C, BNIP2, TLR8, MED30, HAUS4, ARPC5, SERPINE3, ISY1, IRAK4,
TASL, BLOC1S5, ZNF669, TRIM21, ZNF267, GABPB1, CYP1B1-AS1, CGAS, PPP1R3D, MITD1, SRGN, GCA, IFNAR2, ZBTB34, VCPIP1, ALG6, NLRC4, TLR1, PDSS1, USP15, RNASEL, P2RY13, ZNF763, RAB33B, MIER1,
SNAP23, MED18, MSL2, FASTKD3, ZNF852, CLEC4D, ZNF780A, CMTM6, SP100, TRIM25, GDAP2, AQP9, LAT2, ZSWIM3, ZNF490, CD53, PIK3CD-AS1, CWC22, IL18R1, FBXO38, DCLRE1C, TLR5, ST8SIA4, RGS18, ARL11,
KCNH7, ZNF93, IRAK3, NAT1, COP1, UBR5-DT, CAP1, TMEM60, CYB5R4, NKAP, AOAH-IT1, DDX59, XRN2, CARD6, NUMB, PUS10, LRRC57, ZNF354A, GPR65, GMFG, FADD, MYD88, DTX3L, NME6, CSF2RB,
PYGL, MIR3667HG, TANK, MCMBP, TMEM260, BATF, SLC22A4, IL18RAP, CLEC4E, NUDT5, ZNF180, VCPKMT, KCNE1, FBXO48, ARHGDIB, USP10, ARPC1B, HCG27, NADK, RSBN1, GTF2B, IFNAR1, RESF1, CLP1, ZNF350,
LINC01907, MCEMP1, ZNF155, ZNF619, DYTN, NAIP, ASTE1, RAMAC, FSAF1, PTAFR, GNAT2, AIM2, EXO5, PIGB, SP110, SPATA1, LHX4, TTC9C, SAMSN1, PSMB8-AS1, ST20, AP5B1, SRBD1, PSMB8, SLFN12,
CDC123, SLC31A2, DLEU2, BAZ1A, PTEN, EVI2B, CRLF3, CCDC174, CARD8, CASP4, METTL4, PLEKHF2, SNX11, WASHC4, ZNF224, LYN, LMNB1, SLC30A6, FOXN2, NFKB1, SCLT1, PARP9, CYBC1, PTPN22, CIDEB,
CKLF, CLIC1, BTK, VNN2, METTL18, PIK3AP1, IFNGR1, FLOT2, H3-3A, SMNDC1, MYNN, MBD4, GPR141, PAK2, LCP1, NUDT16L2P, ZBTB3, SH2D4B, ZNF597, CEACAM4, MOB3A, TIPE2, KBTBD7, FCGR2A, LINC01271,
UBL7-DT, SIRPB2, IL17RA, ZNF830, TNFAIP8, LINC01410, MSRB1, ATF6, ZNF765, TENT2, C16orf54, IL1R2, NLRP12, DOK1, CDC26, RALB, MXD3, C14orf93, DDX60L, FGR, GAPT, IGSF6, PLXNC1, TLR4, CYREN,
RNF149, EDEM2, TRIM22, ZNF813, SELL, STAG2, IGFLR1, FRAT1, CHUK, PIK3CG, NFAM1, PLCG2, NAIF1, APAF1, LINC00528, IFI16, RILPL2, LINC02289, IRAG2, TLR8-AS1, FFAR3, TREML2, STX11, PPM1M, SKAP2,
HCLS1, MIS18BP1, MNDA, FPGT, RGS19, ALKBH1, KCNE3, PCTP, CSGALNACT2, RNF135, GTF2H2, LINC02285, ING3, METTL25, TLR9, PIK3CD, APBB1IP, IPMK, MX2, RBM22, VNN1, B9D2, ZNF222, S1PR4, SCARNA12

Transcription factor: ZNF799 (zinc finger protein 799)
